GO term: intracellular monoatomic cation homeostasis
Species: Aspergillus nidulans FGSC A4
Database: Gene Ontology annotations
Description: A homeostatic process involved in the maintenance of a steady state level of monoatomic cations within a cell. Monatomic cations (also called simple cations) are cations consisting of exactly one atom.
Identifier: GO:0030003
Synonyms: cellular monoatomic cation homeostasis
Parent terms: is a intracellular monoatomic ion homeostasis; is a monoatomic cation homeostasis
Child terms with annotated genes: intracellular calcium ion homeostasis (30); intracellular copper ion homeostasis (5); intracellular iron ion homeostasis (34); intracellular zinc ion homeostasis (8); intracellular magnesium ion homeostasis (4); intracellular potassium ion homeostasis (10); intracellular manganese ion homeostasis (4); regulation of intracellular pH (15)
Aspect: biological process
Evidence codes: IBA biological aspect of ancestor; IEA electronic annotation

Genes annotated directly (2):
- ANIA_02943 (putative serine/threonine protein kinase rfeA): involved in, IBA
- ANIA_08830 (protein halA): involved in, IBA; IEA

Genes annotated directly: involved in, IEA (10):
ANIA_10155, ANIA_08791, ANIA_05049, ANIA_02288, yvc1, ANIA_01795, ANIA_10876, ANIA_07250, ANIA_05347, ANIA_01076

Further genes annotated to more specific terms (97):
ace1 ANIA_00110 ANIA_00318 ANIA_00471 ANIA_00773 ANIA_01211 ANIA_01628 ANIA_01920 ANIA_01924 ANIA_01973 ANIA_01986 ANIA_02056 ANIA_02508 ANIA_02827 ANIA_03122 ANIA_03168 ANIA_03208 ANIA_03223 ANIA_03231 ANIA_03681 ANIA_03686 ANIA_03837 ANIA_04131 ANIA_04235 ANIA_04266
ANIA_04655 ANIA_04766 ANIA_04814 ANIA_04842 ANIA_04859 ANIA_04906 ANIA_04932 ANIA_04990 ANIA_05035 ANIA_05083 ANIA_05088 ANIA_05132 ANIA_05151 ANIA_05187 ANIA_05529 ANIA_05583 ANIA_05606 ANIA_05633 ANIA_05636 ANIA_05743 ANIA_05821 ANIA_05856 ANIA_06053 ANIA_06107 ANIA_06232
ANIA_06400 ANIA_06531 ANIA_06642 ANIA_06940 ANIA_06986 ANIA_07011 ANIA_07173 ANIA_07510 ANIA_07518 ANIA_07567 ANIA_07571 ANIA_07603 ANIA_07662 ANIA_07673 ANIA_07981 ANIA_08029 ANIA_08197 ANIA_08499 ANIA_08710 ANIA_08864 ANIA_09023 ANIA_10136 ANIA_10250 ANIA_10367 ANIA_10630
ANIA_10804 ANIA_10893 ANIA_10982 ANIA_11138 atm1 catA hapX mac1 mirA mirB mirC pmcA pmcB pmcC pmr1 sidA sidC sit1 skpA sod2 sodA sreA
